GO term: double-strand break repair via classical nonhomologous end joining
Species: Danio rerio
Database: Gene Ontology annotations
Description: An instance of double-strand break repair via nonhomologous end joining that requires a number of factors important for V(D)J recombination, including the KU70/80 heterodimer (KU), XRCC4, ligase IV, and DNA-PKcs in mammals. It does not produce translocations (as opposed to the alternative nonhomologous end joining).
Identifier: GO:0097680
Synonyms: canonical nonhomologous end joining
Parent terms: is a double-strand break repair via nonhomologous end joining
Aspect: biological process
Evidence codes: IBA biological aspect of ancestor

Genes annotated directly (1):
- tp53bp1 (tumor protein p53 binding protein, 1): involved in, IBA
